# Lupus nephritis

Organism: Homo sapiens
Source: Enrichr library Rare Diseases GeneRIF Gene Lists
Set type: genes associated with a disease
Resource: https://www.ncbi.nlm.nih.gov/gene/about-generif

Genes (167):
HMGB1, CR1, CYP2C19, PLAUR, TNFRSF12A, CCR2, FCN2, BCL2, FCN3, MIR145, CD274, SDC1, HIF1A, KLK1, NRP1, CXCR3, CASP3, NOS3, PTGDS, ADIPOQ, TNF, TGFB1, TNFRSF13B, IFIH1, LCN2,
HAMP, IL20, TNFRSF1B, AGTR1, TLR5, FCGRT, TNFSF13B, CYBA, MERTK, CRP, TNFRSF13C, VIM, CDKN1A, IL6, TNFSF13, CD80, IL18BP, TNFRSF8, ABCB1, TLR4, ENO1, SLC15A4, VCAM1, C1QB, FOXP3,
GIMAP5, FCGR3B, AGT, ACE, SOCS1, C3, IL1B, IL1RN, CD72, IL17A, HLA-DQB1, IFNA1, AKT1, PON3, ANXA2, CXCL12, ADAM17, HLA-DRB1, GAS6, IKZF1, CD40LG, FASLG, STAT4, HTR1A, AGER,
PELI1, S100A8, AXL, ESR1, STAT1, IFNG, RASGRP3, PTPN22, HAVCR1, C1QC, MIR130B, CYP2C9, MDM2, MTOR, TLR3, ITGAM, CD46, GSTP1, FCGR3A, NFE2L2, IL27, APOH, FAS, CXCR5, CCL2,
MYH9, APOL1, IL33, VDR, MIR221, ADAMTS13, GSTM1, VEGFA, TLR7, CCR5, TNFRSF4, CYP3A4, IL22, UGT1A7, MIR146A, NOD2, PON1, PDCD1, ICAM1, CXCR4, HAVCR2, IRF5, TNFSF10, TRAF2, MPO,
TNFAIP3, PRL, UGT2B7, C1QA, CD244, MIR198, CD40, RIGI, CYP2B6, LGALS3, PLA2R1, NR3C1, TNFSF12, SPP1, ATG5, CCL3L1, IL23A, IL2RA, IL18, PTEN, SERPINE1, TLR9, SEMA5A, ETS1, CXCL13,
DNASE1, SEMA3A, TP53, MBL2, TNFSF4, IL19, IRF7, TNFRSF1A, CFH, FCGR2B, FCGR2A, TNIP1, CYP3A5, FGB, CXCL10, ACTN1, IL10
